GO term: thiosulfate-thiol sulfurtransferase activity
Species: Mus musculus
Database: Gene Ontology annotations
Description: Catalysis of the reaction: thiosulfate + 2 glutathione = glutathione disulfide + hydrogen sulfide + sulfite + 2 H+.
Identifier: GO:0050337
Synonyms: thiosulphate-thiol sulphurtransferase activity
Parent terms: is a sulfurtransferase activity
Aspect: molecular function
Evidence codes: IEA electronic annotation

Genes annotated directly (1):
- Tstd1 (thiosulfate sulfurtransferase (rhodanese)-like domain containing 1): enables, IEA
